Organism: Mus musculus
Source: miEAA, GO Annotations indirect mature

microRNAs (2):
- mmu-miR-149-5p
- mmu-miR-24-3p

microRNA set: regulation of ATP citrate synthase activity (GO:2000983)
